Organism: Homo sapiens
Source: Probes & Drugs

Targets (8):
- MAPT (microtubule associated protein tau): biochemical pActivity 4.55
- RCE1 (Ras converting CAAX endopeptidase 1): biochemical pActivity 5.56
- ALDH1A1 (aldehyde dehydrogenase 1 family member A1): biochemical pActivity 7.0
- LMNA (lamin A/C): biochemical pActivity 4.8
- AMPC: biochemical pActivity 5.3
- KMT2A (lysine methyltransferase 2A): biochemical pActivity 5.5
- MEN1 (menin 1): biochemical pActivity 5.5
- FTL (ferritin light chain): biochemical pActivity 4.4

Compound: PD225965
